Set: SLC28A2
Species: Homo sapiens
Database: Harmonizome dataset Pathway Commons Protein-Protein Interactions
Description: solute carrier family 28 (concentrative nucleoside transporter), member 2.  (NCBI Entrez Gene Database, 9153)
Link: http://www.ncbi.nlm.nih.gov/gene/9153
Set type: interacting protein
Association: protein-protein associations from low-throughput or high-throughput protein-protein interaction data
Measurement: association by data aggregation

Genes (13):
ACTN2, AKAP9, CAMK2A, CAMK2B, CAMK2D, CAMK2G, DLG4, GRIN1, GRIN2A, GRIN2B, GRIN2C, GRIN2D, NEFL
